Relations of Homo sapiens RRAS in MSigDB transcription factor motif sets, through Pathway Commons

RRAS has its expression controlled by ELK1; ETS1; GABPB1; GTF3A; MAF; MAZ; NF1; PAX4; PITX2; POU2F1; POU3F2; REL; RELA; SP1; STAT5A; STAT5B; TEAD1.